Relations of Homo sapiens TPRG1 in MSigDB transcription factor motif sets, through Pathway Commons

TPRG1 has its expression controlled by FOXF2; MAF.